Membrane-2 iModulon
Escherichia coli K-12 MG1655, iModulonDB, dataset precise815

Category: Membrane Homeostasis
Method: independent component analysis of an RNA expression compendium
Expression variance explained: 0.47%

Member genes:
- fsr (b0479): fosmidomycin efflux pump [Inorganic ion transport and metabolism]
- pdeI (b0833): putative c-di-GMP phosphodiesterase PdeI [Signal transduction mechanisms]
- dgcI (b0834): putative diguanylate cyclase DgcI [Signal transduction mechanisms]
- ycgH (b4491): putative transporter component, N-terminal fragment [Cell wall/membrane/envelope biogenesis]
- pqqL (b1494): putative zinc peptidase [Function unknown]
- yddB (b1495): putative TonB-dependent receptor [Inorganic ion transport and metabolism]
- yddA (b1496): ABC transporter family protein YddA [Inorganic ion transport and metabolism]
- marB (b1532): multiple antibiotic resistance protein [Function unknown]
- fumD (b1675): fumarase D [Function unknown]
- gdhA (b1761): glutamate dehydrogenase [Amino acid transport and metabolism]
- yebQ (b1828): putative transporter YebQ [Amino acid transport and metabolism]
- ftnB (b1902): putative ferritin-like protein [Inorganic ion transport and metabolism]
- yedA (b1959): putative transporter YedA [Amino acid transport and metabolism]
- yeeD (b2012): putative sulfurtransferase YeeD [Post-translational modification, protein turnover,and chaperones]
- yeeE (b2013): inner membrane protein YeeE [Function unknown]
- yfaZ (b2250): putative porin YfaZ [Function unknown]
- evgA (b2369): DNA-binding transcriptional activator EvgA [Transcription]
- evgS (b2370): sensory histidine kinase EvgS [Signal transduction mechanisms]
- ygaY (b2681): putative transporter YgaY, N-terminal fragment [Amino acid transport and metabolism]
- ygaH (b2683): L-valine exporter subunit YgaH [Function unknown]
- mprA (b2684): DNA-binding transcriptional repressor MprA [Transcription]
- idi (b2889): isopentenyl-diphosphate Delta-isomerase [Lipid transport and metabolism]
- yghE (b2969): putative type II secretion system L-type protein [Intracellular trafficking, secretion, and vesicular transport]
- yghF (b2970): putative type II secretion system C-type protein [Intracellular trafficking, secretion, and vesicular transport]
- yghG (b2971): lipoprotein YghG [Cell wall/membrane/envelope biogenesis]
- pppA (b2972): prepilin peptidase [Cell motility]
- yghJ (b4466): putative lipoprotein YghJ [Cell wall/membrane/envelope biogenesis]
- yqiJ (b3050): putative inner membrane protein [Post-translational modification, protein turnover,and chaperones]
- yraQ (b3151): permease family protein YraQ [Function unknown]
- kptA (b4331): RNA 2'-phosphotransferase [Translation, ribosomal structure and biogenesis]
- yjiT (b4342): putative uncharacterized protein YjiT [Cell cycle control, cell division, chromosome partitioning]
